mRNA transport (GO:0051028)
Caenorhabditis elegans, WormEnrichr library GO Biological Process AutoRIF

Set type: genes linked to the term through PubMed papers that mention both

Genes (37):
daf-16, lbp-5, sip-1, rft-2, hsf-1, lig-4, puf-8, glp-4, fbf-1, ncbp-2, fbf-2, miro-1, inx-19, cha-1, daf-2, trxr-1, tcer-1, fpn-1.1, hsp-1, pitr-1, hif-1, hsp-16.2, cgh-1, pgl-1, smo-1,
unc-103, rft-1, tra-3, pmk-1, K07C5.2, nsy-4, age-1, vbh-1, pdr-1, smf-1, laf-1, tir-1
